# Hair disorders

Organism: Homo sapiens
Source: PanelApp Australia gene panels (green: diagnostic grade; amber: borderline; red: low evidence)

This panel contains genes that cause syndromic and non-syndromic disorders that have hair abnormalities as a prominent feature of the condition. The conditions include: hypotrichosis, hair shaft disorders with/without hair fragility, ectodermal dysplasias, trichorhinophalangeal syndrome, and atrichia with papular lesions. For hypertrichosis the Hypertrichosis syndromes gene panel is more suitable. The panel was developed and is maintained by RMH and is a consensus panel used by VCGS.

Genes on the panel (60):
- RMRP (RNA component of mitochondrial RNA processing endoribonuclease): green, (biallelic; Cartilage-hair hypoplasia MIM#250250) PMID:16838329 PMID:11207361
- ATP7A (ATPase copper transporting alpha): green, (x-linked; Menkes disease, 309400) PMID:21221114 PMID:31332722
- FAM111B (FAM111 trypsin like peptidase B): green, (monoallelic; hereditary sclerosing poikiloderma with tendon and pulmonary involvement MONDO:0014310) PMID:24268661 PMID:26471370
- DSC3 (desmocollin 3): amber, (biallelic; Hypotrichosis and recurrent skin vesicles MIM#613102) PMID:19765682 PMID:31790667
- DSG4 (desmoglein 4): green, (biallelic; Hypotrichosis 6, 607903)
- SACK1G (scaffolding CK1 anchoring protein G): green, (biallelic; Hereditary palmoplantar keratoderma, MONDO:0019272, FAM83G-related) PMID:41384122 PMID:39449644
- MBTPS2 (membrane bound transcription factor peptidase, site 2): green, (x-linked; IFAP syndrome with or without BRESHECK syndrome	MONDO:0100213) PMID:21600032
- LSS (lanosterol synthase): green, (biallelic)
- ANTXR1 (ANTXR cell adhesion molecule 1): green, (biallelic; GAPO syndrome, MIM# 230740) PMID:23602711 PMID:25045128
- SKIC2 (SKI2 subunit of superkiller complex): green, (biallelic; Trichohepatoenteric syndrome 2, MIM#614602) PMID:18982349 PMID:18982349
- DSP (desmoplakin): green, (both monoallelic and biallelic; Skin fragility-woolly hair syndrome, 607655; Cardiomyopathy, dilated, with woolly hair and keratoderma, 605676) PMID:31332722
- LIPH (lipase H): green, (biallelic; Woolly hair, autosomal recessive 2 with or without hypotrichosis, 604379; Hypotrichosis 7, 604379) PMID:31332722
- GTF2E2 (general transcription factor IIE subunit 2): green, (biallelic; Trichothiodystrophy 6, nonphotosensitive, MIM# 616943; MONDO:0014841) PMID:31332722 PMID:37793898
- EDARADD (EDAR associated via death domain): green, (both monoallelic and biallelic; Ectodermal dysplasia, hypohidrotic; Ectodermal dysplasia, anhidrotic) PMID:31332722
- RPL21 (ribosomal protein L21): red, (monoallelic; Hypotrichosis 12 MIM#615885) PMID:21412954
- RNF113A (ring finger protein 113A): green, (x-linked; Trichothiodystrophy 5, nonphotosensitive, 300953) PMID:31332722
- KRT83 (keratin 83): amber, (monoallelic; Monilethrix, MIM#621170) PMID:31332722 PMID:15744029
- SKIC3 (SKI3 subunit of superkiller complex): green, (biallelic; Trichohepatoenteric syndrome 1, MIM#222470) PMID:20176027 PMID:17318842
- SNRPE (small nuclear ribonucleoprotein polypeptide E): green, (monoallelic; Hypotrichosis 11 MIM#615059) PMID:23246290
- HOXC13 (homeobox C13): green, (biallelic; Ectodermal dysplasia 9, hair/nail type MIM#614931) PMID:23063621 PMID:23315978
- HR (HR lysine demethylase and nuclear receptor corepressor): green, (biallelic; Alopecia universalis MIM#203655; Atrichia with papular lesions MIM#209500) PMID:31332722
- CDH3 (cadherin 3): green, (biallelic; Hypotrichosis, congenital, with juvenile macular dystrophy, 601553) PMID:31332722
- EDA (ectodysplasin A): green, (x-linked; Ectodermal dysplasia, hypohidrotic, Tooth agenesis, selective) PMID:31332722
- TARS1 (threonyl-tRNA synthetase 1): amber, (biallelic; Trichothiodystrophy 7, nonphotosensitive, 618546) PMID:31332722 PMID:31374204
- BCS1L (BCS1 ubiquinol-cytochrome c reductase complex chaperone): green, (biallelic; Bjornstad syndrome, 262000) PMID:31332722
- PADI3 (peptidyl arginine deiminase 3): green, (biallelic; Uncombable hair syndrome, 191480) PMID:31332722
- CDSN (corneodesmosin): green, (monoallelic; Hypotrichosis 2, 146520) PMID:31332722
- LPAR6 (lysophosphatidic acid receptor 6): green, (biallelic; Woolly hair, autosomal recessive 1, with or without hypotrichosis, 278150; Hypotrichosis 8, 278150)
- ARHGAP36 (Rho GTPase activating protein 36): amber, (x-linked; Bazex-Dupre-Christol syndrome, MIM#	301845) PMID:35986704 PMID:40015599
- TP63 (tumor protein p63): green, (monoallelic; TP63-related ectodermal dysplasia spectrum with limb and orofacial malformations, MONDO:1040001) PMID:31332722 PMID:20556892
- KDF1 (keratinocyte differentiation factor 1): amber, (monoallelic; Ectodermal dysplasia 12, hypohidrotic/hair/tooth/nail type MIM#617337) PMID:27838789 PMID:24075906
- HRURF (HR upstream open reading frame): green, (monoallelic; Hypotrichosis 4, MIM#	146550) PMID:39872230 PMID:40433810
- TRPS1 (transcriptional repressor GATA binding 1): green, (monoallelic; Trichorhinophalangeal syndrome, type III, 190351; Trichorhinophalangeal syndrome, type I, 190350) PMID:31332722
- ADAM17 (ADAM metallopeptidase domain 17): red, (monoallelic; Hypotrichosis 16, MIM#	621490) PMID:38771644
- C3orf52 (chromosome 3 open reading frame 52): amber, (biallelic; Hypotrichosis-15, MIM#620177)
- EDAR (ectodysplasin A receptor): green, (both monoallelic and biallelic; Ectodermal dysplasia, anhidrotic, Hair morphology) PMID:31332722
- TCHH (trichohyalin): red, (biallelic; ?Uncombable hair syndrome 3, 617252) PMID:31332722
- KRT32 (keratin 32): red, (monoallelic; loose anagen syndrome MONDO:0010908) PMID:40814173
- KREMEN1 (kringle containing transmembrane protein 1): green, (biallelic; Ectodermal dysplasia 13, hair/tooth type MIM#617392) PMID:27049303 PMID:27550540
- KRT25 (keratin 25): green, (both monoallelic and biallelic; Woolly hair, autosomal recessive 3 MIM#616760) PMID:26160856 PMID:26902920
- APCDD1 (APC down-regulated 1): green, (monoallelic; Hypotrichosis 1, 605389)
- CST6 (cystatin E/M): amber, (biallelic; Ectodermal dysplasia 15, hypohidrotic/hair type MIM#618535) PMID:30425301 PMID:12393798
- ASL (argininosuccinate lyase): green, (biallelic; Argininosuccinic aciduria MIM#207900; Urea cycle disorders and inherited hyperammonaemias) PMID:31332722 PMID:2263616
- JUP (junction plakoglobin): green, (biallelic; Naxos disease, 601214) PMID:31332722
- SREBF1 (sterol regulatory element binding transcription factor 1): green, (monoallelic; IFAP (ichthyosis follicularis, atrichia, and photophobia) syndrome 2, MIM619016; Mucoepithelial dysplasia, hereditary, MIM#158310) PMID:32497488 PMID:31790666
- TSPEAR (thrombospondin type laminin G domain and EAR repeats): green, (biallelic; Ectodermal dysplasia 14, hair/tooth type with or without hypohidrosis	MIM#618180) PMID:27736875
- KRT86 (keratin 86): green, (monoallelic; Monilethrix, MIM# 158000) PMID:31332722
- ERCC2 (ERCC excision repair 2, TFIIH core complex helicase subunit): green, (biallelic; Trichothiodystrophy 1, photosensitive, 601675) PMID:31332722
- HEPHL1 (hephaestin like 1): red, (biallelic; Abnormal hair, joint laxity, and developmental delay (MIM#261990)) PMID:31293895
- GJB6 (gap junction protein beta 6): green, (monoallelic; Ectodermal dysplasia 2, Clouston type, 129500) PMID:31332722
- KRT81 (keratin 81): green, (monoallelic; Monilethrix, MIM# 621169) PMID:31332722 PMID:9402962
- MPLKIP (M-phase specific PLK1 interacting protein): green, (biallelic; Trichothiodystrophy 4, nonphotosensitive, 234050) PMID:31332722
- SPINK5 (serine peptidase inhibitor Kazal type 5): green, (biallelic; Netherton syndrome, 256500) PMID:31332722
- KRT71 (keratin 71): amber, (monoallelic; ?Hypotrichosis 13, 615896) PMID:31332722 PMID:14632181
- KRT74 (keratin 74): amber, (monoallelic; Hypotrichosis 3 , MIM# 613981; Woolly hair, autosomal dominant, MIM# 194300) PMID:21188418 PMID:20346438
- GTF2H5 (general transcription factor IIH subunit 5): green, (biallelic; Trichothiodystrophy 3, photosensitive, 616395) PMID:31332722 PMID:28833524
- TGM3 (transglutaminase 3): amber, (biallelic; ?Uncombable hair syndrome 2, 617251) PMID:31332722
- ERCC3 (ERCC excision repair 3, TFIIH core complex helicase subunit): green, (biallelic; Trichothiodystrophy 2, photosensitive, 616390) PMID:31332722
- KRT85 (keratin 85): green, (biallelic; Ectodermal dysplasia 4, hair/nail type MIM#602032) PMID:16525032 PMID:19865094
- WNT10A (Wnt family member 10A): green, (both monoallelic and biallelic; Odontoonychodermal dysplasia) PMID:31332722

Parent terms: is a Dermatological disorders
